hsa-miR-378a-3p (part 1 of 2)
Homo sapiens, DIANA-TarBase v9

Targets supported by CLASH (5):
- GOLGA8B (golgin A8 family member B)
- SLC25A2 (solute carrier family 25 member 2)
- OXSR1 (oxidative stress responsive kinase 1)
- NARS1 (asparaginyl-tRNA synthetase 1)
- B4GALNT3 (beta-1,4-N-acetyl-galactosaminyltransferase 3)

Targets supported by CLASH, HITS-CLIP (1):
- TRA2B (transformer 2 beta homolog)

Targets supported by CLASH, HITS-CLIP, PAR-CLIP (1):
- RPS7 (ribosomal protein S7)

Targets supported by CLASH, PAR-CLIP, qCLASH (1):
- MNT (MAX network transcriptional repressor)

Targets supported by CLASH, RNA-Seq (1):
RNPS1

Targets supported by CLASH, RNA-Seq, qCLASH (1):
- ECH1 (enoyl-CoA hydratase 1)

Targets supported by Chimeric fragments (62):
- ACP1 (acid phosphatase 1)
- AMD1 (adenosylmethionine decarboxylase 1)
- AP1G1 (adaptor related protein complex 1 subunit gamma 1)
- ARIH2 (ariadne RBR E3 ubiquitin protein ligase 2)
- ATP5MF (ATP synthase membrane subunit f)
- BBX (BBX high mobility group box domain containing)
- C18orf32 (chromosome 18 open reading frame 32)
- C5orf24 (chromosome 5 open reading frame 24)
- COL4A1 (collagen type IV alpha 1 chain)
- COMMD6 (COMM domain containing 6)
- CSTB (cystatin B)
- DDI2 (DDI proteasomal shuttling factor 2)
- DNAJB9 (DnaJ heat shock protein family (Hsp40) member B9)
- DPAGT1 (dolichyl-phosphate N-acetylglucosaminephosphotransferase 1)
- ECHDC1 (ethylmalonyl-CoA decarboxylase 1)
- FAM171B (family with sequence similarity 171 member B)
- FAR1 (fatty acyl-CoA reductase 1)
- FBXO5 (F-box protein 5)
- FOXA1 (forkhead box A1)
- FYRD1 (FYRN and FYRC domains INO80 complex interactor 1)
- GATA3 (GATA binding protein 3)
- GPBP1L1 (GC-rich promoter binding protein 1 like 1)
- HINT3 (histidine triad nucleotide binding protein 3)
- HNRNPU (heterogeneous nuclear ribonucleoprotein U)
- IFNAR2 (interferon alpha and beta receptor subunit 2)
- IFT20 (intraflagellar transport 20)
- KCTD12 (potassium channel tetramerization domain containing 12)
- KPNA2 (karyopherin subunit alpha 2)
- MANEA (mannosidase endo-alpha)
- MORF4L1 (mortality factor 4 like 1)
- NDUFS5 (NADH:ubiquinone oxidoreductase subunit S5)
- NEFL (neurofilament light chain)
- NFIB (nuclear factor I B)
- NKTR (natural killer cell triggering receptor)
- PELP1 (proline, glutamate and leucine rich protein 1)
- PLEKHA3 (pleckstrin homology domain containing A3)
- PPP4R2 (protein phosphatase 4 regulatory subunit 2)
- PSMD12 (proteasome 26S subunit, non-ATPase 12)
- RCN2 (reticulocalbin 2)
- RHOA (ras homolog family member A)
- RHOBTB3 (Rho related BTB domain containing 3)
- RNASEK (ribonuclease K)
- RPL22L1 (ribosomal protein L22 like 1)
- SLC22A23 (solute carrier family 22 member 23)
- SLFN11 (schlafen family member 11)
- SRPK2 (SRSF protein kinase 2)
- TBC1D25 (TBC1 domain family member 25)
- THAP11 (THAP domain containing 11)
- TMEM179B (transmembrane protein 179B)
- TSLIG2 (tRNA splicing ligase complex subunit 2)
- UBE2Q2 (ubiquitin conjugating enzyme E2 Q2)
- USP12 (ubiquitin specific peptidase 12)
- USP31 (ubiquitin specific peptidase 31)
- VCF1 (VCP nuclear cofactor family member 1)
- WASF2 (WASP family member 2)
- WBP4 (WW domain binding protein 4)
- WLS (Wnt ligand secretion mediator)
- YTHDF2 (YTH N6-methyladenosine RNA binding protein F2)
- ZFYVE26 (zinc finger FYVE-type containing 26)
- ZIC2 (Zic family zinc finger 2)
- ZNF367 (zinc finger protein 367)
- ZNF711 (ZFX family zinc finger ZNF711)

Targets supported by Chimeric fragments, HITS-CLIP (6):
- ENOPH1 (enolase-phosphatase 1)
- GFPT1 (glutamine--fructose-6-phosphate transaminase 1)
- HSPA4 (heat shock protein family A (Hsp70) member 4)
- MRPL1 (mitochondrial ribosomal protein L1)
- NFAT5 (nuclear factor of activated T cells 5)
- NUFIP2 (nuclear FMR1 interacting protein 2)

Targets supported by Chimeric fragments, HITS-CLIP, Luciferase Reporter Assay, PAR-CLIP (1):
IGF1R

Targets supported by Chimeric fragments, HITS-CLIP, PAR-CLIP (14):
ZFHX4, TAF5L, PSMD8, MSL2, SF3B1, MED13, AGO2, PRMT2IP, LDHA, DIAPH1, AFTPH, ZFR, UBN2, KLHL15

Targets supported by Chimeric fragments, HITS-CLIP, PAR-CLIP, RNA-Seq (1):
NUCKS1

Targets supported by Chimeric fragments, HITS-CLIP, RNA-Seq (2):
- BAZ1A (bromodomain adjacent to zinc finger domain 1A)
- FKBP4 (FKBP prolyl isomerase 4)

Targets supported by Chimeric fragments, PAR-CLIP (25):
BSG, CERS2, CNOT1, DCAF7, DPP9, ENO1, FOXC1, LRRC58, NXPH4, PEAK1, PGK1, PHF13, PPP1CC, RASSF3, RCOR1, RPL8, RSL1D1, SARS1, SELENON, TENT2, TKT, TULP4, WDR74, ZBTB39, ZIC5

Targets supported by Chimeric fragments, RNA-Seq (4):
EIF4A2, GATA6, H2AC20, LMNB1

Targets supported by Chimeric fragments, qCLASH (1):
MT-CO1

Targets supported by HITS-CLIP (875):
A2M, ABCA1, ABCC4, ABHD12, ABHD4, ABI1, ABI3BP, ACAD10, ACAT2, ACTL6A, ADGRA3, ADGRV1, ADIPOR1, ADIPOR2, AGAP1, AGFG1, AGPAT1, AK4, AKAP10, AKAP11, AKAP13, AKAP5, AKAP6, AKR7A2, ALDH18A1,
ALDH4A1, ALDOA, ALG3, ALS2, AMPH, ANKHD1, ANKRD13C, ANKRD27, ANXA1, AP1AR, APBB2, APMAP, APP, APPBP2, APPL1, ARAF, ARAP2, ARFGEF2, ARHGAP18, ARHGAP35, ARHGEF12, ARHGEF7, ARL3, ARMCX2, ARNT,
ARNT2, ARPP21, ASB8, ASTN1, ATAD2B, ATF1, ATF4, ATF7IP2, ATG12, ATG2B, ATP1B3, ATP2B3, ATP6V0D2, ATP6V1C1, ATP6V1G1, ATP8A1, ATRNL1, ATXN1, ATXN7, ATXN7L3, B4GALT5, BACH2, BAG4, BAZ2B, BBS1,
BCL2L2, BCLAF3, BCR, BHLHE22, BMPR2, BRAF, BRD1, BRD10, BRMS1, BRWD3, BTAF1, BTBD3, BTBD7, BTF3L4, C14orf119, CAMK2N1, CAMSAP1, CAMTA1, CAP1, CAPN7, CAPZA1, CASK, CBFA2T2, CBLB, CCDC142,
CCDC149, CCNT2, CCNY, CCSER2, CD109, CD9, CDC123, CDC25B, CDC42BPA, CDCA7L, CDK13, CDKAL1, CDKL5, CDO1, CEBPG, CEBPZOS, CELF5, CELSR1, CEMIP, CENPH, CENPT, CENPU, CEP170, CFAP36, CHD9,
CHGB, CILK1, CLGN, CLIC1, CLIP1, CLMP, CMIP, CNKSR2, CNKSR3, CNOT6, CNTN1, CNTNAP2, COG4, COL12A1, COL1A2, COL6A3, COL8A1, COPB2, COPS4, COPS7B, COPS8, CPEB2, CPEB3, CPNE1, CPNE4,
CPS1, CREM, CRLS1, CRYM, CSNK2A1, CSPG5, CTBP1, CTNNAL1, CTNND2, CTRB1, CTRB2, CYP51A1, DAAM1, DACT1, DAD1, DAPK1, DCAF12, DCAF8, DCBLD2, DCC, DCTN1, DCUN1D1, DDX49, DDX56, DENND3,
DENND5A, DERL1, DHCR24, DHX15, DHX29, DHX37, DHX9, DISP1, DLGAP1, DNAJC1, DNAJC7, DNM1, DOCK1, DOP1B, DOT1L, DPP3, DPY19L3, DPYSL3, DTNA, DTNB, DYNC1LI1, DYRK1A, ECM1, EDC3, EDEM1,
EDEM3, EDNRA, EFCAB14, EI24, EIF3B, EIF3J, EIF4G2, ELAVL3, ELFN1, ELOB, EML1, EML4, ENAH, ENC1, ENOX2, ENSG00000203546, ENSG00000241489, ENSG00000248235, ENSG00000255508, ENSG00000256349, ENSG00000257921, ENSG00000258465, ENSG00000258653, ENSG00000260342, ENSG00000265303,
ENSG00000268361, ENSG00000268790, ENSG00000272410, ENSG00000272772, ENSG00000272897, ENSG00000273398, ENSG00000283761, ENSG00000283782, ENSG00000285238, ENSG00000285635, ENSG00000285708, ENSG00000286235, ENSG00000288520, ENSG00000288591, ENSG00000289027, ENSG00000289690, ENSG00000289720, ENSG00000290230, ENSG00000290315, ENTPD6, EOGT, EPB41L2, EPB41L3, EPG5, EPHA4,
EPHB1, EPRS1, EPS15, ERBB4, ETS1, ETV3, EVC, EXOC6, EXT1, EXTL3, FAF1, FAM149B1, FAM168B, FAM199X, FAM217B, FAM219B, FANCE, FARSB, FAT4, FBXL4, FBXO11, FBXO3, FBXO38, FERMT2, FEZ1,
FGD1, FGL2, FIG4, FNDC1, FNDC3A, FOCAD, FOXG1, FOXN3, FOXP1, FRMD4A, FSTL1, FUBP3, FUT9, GAB1, GABARAPL1, GABRA2, GALNT1, GAN, GAP43, GAPVD1, GART, GBF1, GCN1, GCOM1, GDPD5,
GFM2, GFRA1, GGA2, GIGYF2, GIT2, GJC1, GLE1, GLRX3, GLUL, GMEB2, GMFB, GNB4, GNL3, GNPTAB, GNS, GOLGA5, GPHN, GPR146, GPR173, GPR39, GPRASP2, GREB1, GRIA2, GRIA3, GRIA4,
GRIK3, GRIN1, GRM3, GRM5, GSG1L, GTF2A1, GTF2B, GTF2I, H1-0, H2AC7, H3C10, H3C4, H3C8, HAT1, HCN1, HEATR1, HEATR5A, HECTD2, HELZ, HERC2, HIPK3, HMCN1, HMGA2, HNRNPA0, HNRNPA2B1,
HNRNPF, HNRNPH2, HNRNPH3, HNRNPLL, HOMER1, HPCAL4, HSPA9, HTR2A, IBTK, ICA1, ICAM5, IKZF5, IL6ST, INPP4A, INPP5F, INTS10, INTS3, INTS8, INVS, IPO11, IQGAP1, IREB2, ITCH, ITGA2, ITGA6,
ITGA7, JADE2, JKAMP, JUN, KALRN, KANSL1, KAT7, KCND2, KCNK10, KCNQ3, KCNQ5, KCTD2, KIAA0232, KIAA1549L, KIAA2013, KIDINS220, KIF1B, KIF21A, KIF5A, KIN, KLF7, KLF9, KLHDC10, KLHL8, KPNA4,
KPNB1, LAMA4, LAMB1, LAMB2, LARS2, LATS1, LDB1, LEMD2, LHFPL6, LIN54, LMBR1, LMBRD2, LPAR1, LPGAT1, LRRC7, LRRC8D, LSR, LTN1, LUC7L3, LYSMD3, MAGED1, MAGI2, MAIP1, MAN2A1, MAP2,
MAP3K1, MAP3K2, MAPK14, MAPK1IP1L, MAPK6, MAPK8IP2, MAPT, MARCKS, MATCAP1, MATR3, MBD5, MBNL2, MCM3AP, MCM4, MED19, MED26, MEF2C, MEFV, MEGF9, MEPCE, METTL3, MEX3A, MFN2, MIA2, MICOS10-NBL1,
MID1IP1, MINK1, MIX23, MLH1, MLPH, MME, MN1, MOGS, MON2, MOSPD2, MRPS18B, MTA2, MTA3, MTF2, MTIF3, MTMR1, MTOR, MTR, MTSS1, MTX2, MYO5A, MYO5C, MYPOP, MYZAP, NALF1,
NAT10, NAV2, NAXD, NBEA, NBR1, NCDN, NCKIPSD, NCOA3, NDRG3, NDST1, NDUFB6, NECAB1, NECAP2, NEDD1, NEUROD6, NFASC, NFKBIL1, NFRKB, NGLY1, NHERF1, NHS, NIFK, NIPA2, NIPBL, NIPSNAP1,
NLK, NOVA1, NPTX1, NRF1, NSD1, NSMCE3, NTAQ1, NTM, NUFIP1, NUP85, NXF1, NXT2, ODR4, OGA, OGDHL, OGFRL1, OPA1, OR3A2, OSBPL8, OSGEP, OSTM1, OXR1, P4HA1, PAF1, PAFAH1B1,
PAG1, PAK2, PALM2AKAP2, PAPPA, PCDH9, PCDHA1, PCDHA10, PCDHA11, PCDHA12, PCDHA13, PCDHA2, PCDHA3, PCDHA4, PCDHA5, PCDHA6, PCDHA7, PCDHA8, PCDHA9, PCDHAC1, PCDHAC2, PCLO, PCMTD1, PCOLCE, PCYT1A, PDE10A,
PDE7A, PDIK1L, PEG3, PEX3, PFDN6, PGM2L1, PHF2, PHF21A, PHF3, PHYHD1, PI4K2B, PIGK, PIK3C2B, PIK3C3, PIK3CA, PIK3R4, PIKFYVE, PIP4P1, PITPNM2, PITX1, PKD1, PKP4, PLAA, PLCB1, PLCL1,
PLEKHA1, PLEKHM1, PLPP2, PNLIP, POGLUT2, PPM1L, PPME1, PPP2R1B, PPP2R2D, PPP4R3B, PRDM2, PREB, PREP, PRKCB, PRMT1, PRMT3, PRRC2B, PRUNE2, PSMA3, PSMC5, PSMD5, PTBP3, PTPN14, PTPRB, PTPRG,
PTPRJ, PTPRK, PTPRN, PTPRN2, PTPRT, PXDC1, QARS1, QRICH1, RAB12, RAB2A, RAB35, RAB3GAP2, RAB5B, RAB8B, RABGAP1, RAD50, RALA, RALB, RANBP17, RAPGEF5, RASA2, RAVER2, RB1CC1, RBIS, RBM14-RBM4,
RBM15, RBM23, RBM26, RBM4, RBM43, RBX1, RECK, RECQL, REEP6, REV3L, RFC2, RFX1, RFXAP, RGMB, RGS4, RIC1, RIC8B, RIMS1, RIT1, RLF, RNF115, RNF13, RNF185, RNF19A, RO60,
ROBO1, RORB, RP2, RPS10-NUDT3, RSPO3, RTF1, RTKN, RTN4RL1, RUNDC1, RWDD2B, RYBP, RYR2, SAAL1, SATB2, SCAF8, SCAPER, SCN3A, SCN8A, SCYL2, SEC16A, SECISBP2L, SEH1L, SELENOF, SELENOT, SENP6,
SENP7, SERTAD4, SFXN5, SGK1, SH3KBP1, SHISA6, SHLD2, SHOC2, SIAH1, SIK3, SIPA1L2, SIRPA, SIX1, SKIDA1, SKP1, SLC16A7, SLC1A2, SLC2A13, SLC35A5, SLC39A6, SLC43A3, SLC46A3, SLC4A4, SLC4A7, SLC61A1,
SLC71A1, SLC7A6, SLMAP, SLTM, SMAD2, SMAD3, SMAD5, SMARCA1, SMARCA5, SMCR8, SMURF2, SNED1, SNRPN, SNURF, SNX12, SNX13, SNX17, SNX2, SNX30, SNX8, SOBP, SORT1, SP3, SPART, SPDEF,
SPIN1, SPRED1, SPTAN1, SRBD1, SRGAP1, SRGAP3, SRM, SRSF3, SS18L1, SSBP2, STAB1, STAMBP, STARD3NL, STEEP1, STON2, STXBP3, STXBP5L, SULF1, SV2B, SVOP, SYNCRIP, SYNE2, SYT1, SYT16, SYTL2,
TAB2, TAF1, TAF11, TAOK3, TARDBP, TBC1D30, TBC1D4, TBCC, TBK1, TBR1, TCEA1, TCF7L2, TENT5C, TFDP1, TFDP2, TFEB, TGOLN2, THAP10, TIMM10B, TIMP2, TLN2, TM9SF2, TMCC1, TMEM131, TMEM132B,
TMEM147, TMEM150C, TMEM167A, TMEM184B, TMEM192, TMEM39A, TMX1, TNFAIP3, TNIK, TNRC6C, TNS2, TNXB, TOP2B, TPP2, TRERF1, TRIAP1, TRIB1, TRIB2, TRIM2, TRIM25, TRIM44, TRIM66, TRIP12, TRMT5, TSFM,
TTC27, TTN, U2SURP, UBE2A, UBE2B, UBE2E2, UBE2W, UBE4B, UBFD1, UBQLN1, UBR2, UBR7, UBXN4, UEVLD, UFSP2, UNC5D, USP11, USP2, USP33, USP36, USP47, USP9Y, UTRN, VAMP2, VANGL2,
VAT1L, VAV2, VDAC3, VEGFC, VPS13C, VPS13D, VPS25, VPS35, VPS4B, VSTM2L, VWF, WDR35, WDR7, WFS1, WIPI2, XBP1, XPO4, XPO6, XPOT, XPR1, XRCC1, YME1L1, YWHAG, ZBTB10, ZBTB34,
ZBTB37, ZBTB4, ZC3H14, ZC3H3, ZDHHC2, ZDHHC9, ZEB2, ZFC3H1, ZFP36L2, ZFX, ZFYVE1, ZFYVE9, ZMAT5, ZMYM2, ZMYND11, ZNF407, ZNF410, ZNF460, ZNF462, ZNF644, ZNF703, ZNRF1, ZRANB3, ZSCAN21, ZZZ3

Targets supported by HITS-CLIP, Luciferase Reporter Assay, PAR-CLIP (1):
- MAPK1 (mitogen-activated protein kinase 1)

Targets supported by HITS-CLIP, PAR-CLIP (375):
DAG1, YEATS2, TLE3, FMNL2, TRIM24, HTT, WDR20, TLN1, CREBBP, CSTF1, CLOCK, AP2B1, RBM4B, B4GALT6, FAM222B, RC3H2, EWSR1, CDC50A, NKAP, SETDB1, HUWE1, HBP1, OAZ1, CNOT9, CMTR2,
RALY, YPEL2, PRRC2A, HNRNPUL1, ATPAF1, KAT6B, GTPBP4, MED13L, ASTN2, NIBAN2, NSD3, NOTCH2, TBL1XR1, ACO2, IDS, PSMD11, DYNC1H1, MICAL3, SPTBN1, DUSP4, SLC12A2, ASH1L, CELSR2, FOXJ3, ELOA,
DCTN4, COPA, KIF5B, CSRNP2, RNF220, PAM, HMGCS1, PPP3R1, ASAP1, MACF1, MAPKAPK2, H3-3B, ENSG00000282988, AUP1, ZNF652, PLAG1, HGS, CRIM1, SH3BP4, MYO18A, CANX, GOLPH3, MPRIP, ADNP, RRM1,
AP3D1, CHD4, FEM1C, NDUFS1, ACAP2, MRPL53, UVRAG, PKN2, BTRC, BPTF, ARPP19, GATAD2B, THRAP3, TCP1, TRPS1, SIN3A, FAT1, TANC2, KMT2B, TAOK1, TNC, NCAPD2, TM2D2, ATP2B4, ADNP2,
RPS16, DDX3X, MED23, ZNF532, PURB, TXNL1, MACROH2A1, TMTC3, WAC, SUPT20H, KDM2B, ASCC3, PTK2, SMG7, CLTC, CHD3, VPS39, MRTFB, ENSG00000250644, ARL6IP1, KBTBD2, ZNF282, CCND1, SETD5, PSMD14,
ANKHD1-EIF4EBP3, RIF1, EEIG1, CPOX, IQSEC2, PPDPF, YIF1A, RANBP2, HECTD1, CTNNB1, SBNO1, TOMM40, ILF3, SAT1, KIF2A, DDX24, MAT2A, ANKRD17, EEF1A2, ZFPM1, TMEM132A, TP53BP2, GOLGA3, CSDE1, SIPA1L1,
GTF2H1, BIRC6, RAP2C, SRSF10, SUZ12, ZNF106, STAU1, EEF1G, ATRAID, ABCA2, MADD, CCT3, CNOT4, NCOA2, HECTD4, SMG9, UBE3C, SHANK3, EP300, DR1, PRKCSH, ATXN2, BLTP1, CFL2, DDX17,
TNPO3, JUND, RALGAPB, MTCH1, AGAP3, ATXN1L, EIF4EBP2, TRRAP, COX11, PI4KA, POU2F1, UBN1, IRF2BP2, ZC3H15, HSP90AA1, ZFHX3, RPRD2, GRSF1, HEATR6, SPPL3, FASN, NUP210, CTSD, TNRC18, ANXA2,
CPNE3, NBL1, STARD7, UGCG, PPP4R3A, KDM6B, CAND1, PRKCI, PRKACB, MAP2K4, FIS1, TTBK2, ZNF592, GFM1, G3BP2, XPO1, TMED5, MAP1B, SMG8, AMBRA1, DUSP8, KMT2A, PRKDC, TAX1BP1, BUB3,
SH3GL1, INTS1, NFE2L2, NFIL3, CAPRIN2, USP34, TCF4, MYO10, UPF1, TIMM50, HMGXB4, NFIX, ACLY, LCOR, CHSY1, CLSTN1, NUP188, TPI1, GLS, NFE2L1, PRRC2C, ZNF664, VARS1, ZC3H7B, ZNF777,
BRPF3, TIA1, RPL10A, RNF10, BAZ2A, AHCYL1, HNRNPM, GOLGB1, SREBF2, NUDT3, MID1, IPO9, MCM6, AMMECR1L, SKIC2, TSLIG3A, ZBTB44, GEMIN4, UBQLN2, DST, VEZF1, LOC112694756, FLNB, ATP9A, ZNF292,
SCAMP1, MED14, FOXO3, PUM2, TNS3, MAGI3, SET, SMIM7, BCL9, RICTOR, TPX2, NCOR1, LAMC1, SLIT1, HDAC1, LSM14A, HYOU1, TLE4, SRSF11, DLGAP4, OGDH, SMARCA2, ELF1, RABEP1, CCAR1,
CLPTM1, SYNJ1, LRRC8A, ABCF1, LARP4B, BLTP2, PPIG, CDK6, RNF145, DNM2, OLFM1, HMGA1, RMND5A, POLR1B, RAPH1, NPAT, ACTB, MBTPS2, USP38, PABPC1, PRPF8, TPR, HAPSTR1, CLINT1, RPL31,
CHD6, NCOR2, MAP3K9, GEM, BAIAP2, UBE2Z, PNPLA6, LIG3, ABCC5, CUX1, EIF4G3, LDLR, GPI, PTPN1, PML, TMF1, LANCL2, FAM168A, WDR26, SMG1, FLNA, G3BP1, IMMT, WDFY3, ACIN1,
TUBB4B, MORF4L2, ITPR3, AFF1, RNF103, NUP153, THBS1, ATL2, FTSJ3, KDM5A, DNAJB1, CKAP5, PDZD8, BNIP3L, SYNE1, TATDN2, GNAI2, GPATCH11, UBR5, NOL6, SEC62, CTC1, ARGLU1, NISCH, RFX7

Targets supported by HITS-CLIP, PAR-CLIP, RNA-Seq (44):
- ADAR (adenosine deaminase RNA specific)
- AMOTL2 (angiomotin like 2)
- ANKRD52 (ankyrin repeat domain 52)
- AP2M1 (adaptor related protein complex 2 subunit mu 1)
- ASPM (assembly factor for spindle microtubules)
- ASS1 (argininosuccinate synthase 1)
- BAZ1B (bromodomain adjacent to zinc finger domain 1B)
- BRD3 (bromodomain containing 3)
- BRD4 (bromodomain containing 4)
- CCDC6 (coiled-coil domain containing 6)
- CCP110 (centriolar coiled-coil protein 110)
- CDAN1 (codanin 1)
- CDK12 (cyclin dependent kinase 12)
- CKS2 (CDC28 protein kinase regulatory subunit 2)
- EEF2 (eukaryotic translation elongation factor 2)
- EMSY (EMSY transcriptional repressor, BRCA2 interacting)
- ERGIC1 (endoplasmic reticulum-golgi intermediate compartment 1)
- FASTKD5 (FASTK mitochondrial RNA regulator 5)
- GNA13 (G protein subunit alpha 13)
- GRPEL1 (GrpE like 1, mitochondrial)
- IGFBP3 (insulin like growth factor binding protein 3)
- IPO5 (importin 5)
- IQGAP3 (IQ motif containing GTPase activating protein 3)
- MCM2 (minichromosome maintenance complex component 2)
- MCM3 (minichromosome maintenance complex component 3)
- MEST (mesoderm specific transcript)
- NCAPH (non-SMC condensin I complex subunit H)
- PACSIN2 (protein kinase C and casein kinase substrate in neurons 2)
- PARP2 (poly(ADP-ribose) polymerase 2)
- PCNX4 (pecanex 4)
- PIM2 (Pim-2 proto-oncogene, serine/threonine kinase)
- PRR14L (proline rich 14 like)
- RNF24 (ring finger protein 24)
- SEC23IP (SEC23 interacting protein)
- SLC6A6 (solute carrier family 6 member 6)
- SPATA2 (spermatogenesis associated 2)
- SRRM2 (serine/arginine repetitive matrix 2)
- STIL (STIL centriolar assembly protein)
- SUCO (SUN domain containing ossification factor)
- TENT4B (terminal nucleotidyltransferase 4B)
- TGM2 (transglutaminase 2)
- TMEM245 (transmembrane protein 245)
- TMPO (thymopoietin)
- ZYX (zyxin)

Targets supported by HITS-CLIP, PAR-CLIP, RNA-Seq, qCLASH (1):
- MMS22L (MMS22 like, DNA repair protein)

Targets supported by HITS-CLIP, PAR-CLIP, qCLASH (5):
- BDP1 (BDP1 general transcription factor IIIB subunit)
- DCTN5 (dynactin subunit 5)
- PRR12 (proline rich 12)
- SPEN (spen family transcriptional repressor)
- UBR4 (ubiquitin protein ligase E3 component n-recognin 4)

Targets supported by HITS-CLIP, RNA-Seq (58):
KPNA6 CDYL PHIP MEF2D CEP120 REXO5 ARRDC4 PTCH1 PPIP5K2 JADE3 SFXN2 BORA PAPOLA MSI2 ARHGAP23 EXOSC4 NCOA7 ELK3 CRTC3 WDR73 SLC7A2 TONSL E2F7 CCND2 PCNA
PRPSAP2 IRAK4 PEF1 KIF23 CBL GPRC5A THY1 ARID5B EXO1 WDR75 C2CD3 CREBRF PDS5A NDFIP2 DDX31 PSMA1 SMCHD1 TOP2A THSD4 PDLIM2 SPOPL EDRF1 PRR5L CCDC77 RPA3
KIF24 DDAH1 RIOK1 HSPD1 MYBL2 RBBP5 FGF2 BUB1B

Targets supported by HITS-CLIP, RNA-Seq, qCLASH (2):
DBF4, SEC24B

Targets supported by HITS-CLIP, qCLASH (7):
AKAP9, CD44, PCDH7, PPP2R5C, PTPN12, SIAH2, TMEM135

Targets supported by Luciferase Reporter Assay (2):
- KSR1 (kinase suppressor of ras 1)
- TUSC2 (tumor suppressor 2, mitochondrial calcium regulator)

Targets supported by Luciferase Reporter Assay, PAR-CLIP (1):
SUFU

Targets supported by Luciferase Reporter Assay, RNA-Seq (1):
GRB2

Targets supported by PAR-CLIP (1478):
AASDH, ABCA3, ABCC3, ABCF3, ABHD14B, ABHD16A, ABHD17B, ABHD2, ABHD5, ABLIM2, ABR, ACAP3, ACBD3, ACE, ACOT7, ACOX1, ACSS3, ACTG1, ACTN1, ACTN4, ACTR1A, ACVR1B, ADAM10, ADAM15, ADARB1,
ADCY7, ADD1, ADGRE5, ADGRL1, ADGRL2, ADRM1, AEBP2, AEN, AFDN, AGO1, AGPAT3, AGPAT5, AGRN, AGTRAP, AHNAK, AHR, AJM1, AKAP1, AKAP12, AKT2, AKTIP, ALDOC, ALG11, ALG2, ALYREF,
AMFR, AMOTL1, AMPD2, ANAPC1, ANAPC2, ANAPC5, ANGPTL4, ANKRD11, ANKRD40, ANKS6, ANO1, ANP32B, ANXA7, AP1S3, AP2A1, APBA2, APLP2, APOBEC3C, APRT, ARAP1, AREL1, ARF5, ARHGAP1, ARHGAP17, ARHGAP26,
ARHGAP32, ARHGAP45, ARHGEF17, ARHGEF18, ARHGEF2, ARID1A, ARID1B, ARID2, ARIH1, ARL2, ARL5B, ARL6IP4, ARL6IP5, ARMC1, ARMH3, ARPC2, ARPC4, ARRB1, ARRDC3, ASAP2, ASB1, ASB6, ASXL1, ASXL3, ATF6,
ATF7, ATF7IP, ATG3, ATG9A, ATIC, ATOSB, ATP11A, ATP1A1, ATP1A3, ATP1B1, ATP2A2, ATP5F1A, ATP5F1B, ATP5F1C, ATP5MC1, ATP6AP1, ATP6V0C, ATP6V1H, ATP8B1, ATXN2L, AURKAIP1, AZI2, B3GNT5, B4GALNT1, B4GALT1
